Organism: Drosophila melanogaster
Source: Alliance of Genome Resources disease annotations
Evidence codes: IEA electronic annotation

Associated genes (1):
- grh (grainy head): implicated via orthology, IEA based on GRHL3 (Hsa), Grhl3 (Mmu)

Disease: Van der Woude syndrome
A syndrome characterized by the combination of lower lip pits, cleft lip with or without cleft palate and cleft palate alone.
Identifier: DOID:0060239
Synonyms: Cleft lip and-or palate with mucous cysts of lower lip; Lip pit syndrome; LPS; PIT; VDWS
Parent terms: is a syndrome; is a cleft palate; is a Cysts; is a Multiple Abnormalities; is a cleft lip
